Gene set: Naive B Cell, Lambda Light Chain CL0000788
Species: Homo sapiens
Database: Enrichr library Azimuth Cell Types 2021
Set type: marker genes of a cell type
Resource: https://azimuth.hubmapconsortium.org/

Genes (10):
- CXCR4 (C-X-C motif chemokine receptor 4)
- IGHM (immunoglobulin heavy constant mu)
- IL4R (interleukin 4 receptor)
- IGHD (immunoglobulin heavy constant delta)
- CD79B (CD79b molecule)
- IGLC3 (immunoglobulin lambda constant 3 (Kern-Oz+ marker))
- IGLC2 (immunoglobulin lambda constant 2)
- MS4A1 (membrane spanning 4-domains A1)
- TCL1A (TCL1 family AKT coactivator A)
- CD79A (CD79a molecule)
